Cullin, N-terminal
Homo sapiens, Harmonizome dataset InterPro Predicted Protein Domain Annotations

Link: https://www.ebi.ac.uk/interpro/entry/IPR001373
Set type: protein domain
Association: protein-protein domain associations by sequence similarity to domain signatures
Measurement: association by computational motif search

Genes (10):
- ANAPC2 (anaphase promoting complex subunit 2)
- CACUL1 (CDK2 associated cullin domain 1)
- CUL1 (cullin 1)
- CUL2 (cullin 2)
- CUL3 (cullin 3)
- CUL4A (cullin 4A)
- CUL4B (cullin 4B)
- CUL5 (cullin 5)
- CUL7 (cullin 7)
- CUL9 (cullin 9)
